ZNF579 (Homo sapiens): relations recorded in MSigDB transcription factor motif sets

ZNF579 has its expression controlled by GTF2A1; GTF2A2; MAZ; PAX4; POU1F1; REST.